Factor: HINFP (histone H4 transcription factor)
Species: Homo sapiens
Database: ChIP-Atlas target genes
Method: ChIP-seq peaks within 1 kb of the transcription start site, averaged over public experiments; at most 1,000 genes are listed

Genes ranked by mean peak score (1000):
ZSCAN30 TPRKB H4C4 H4C3 EXD1 CHP1 H4C11 STX3 H4C12 H4C15 H4C14 H4C8 H2BC4 H2AC6 H4C2 GFOD2 H4C5 POLDIP3 H1-10 IMP4 VMA22 NDUFB7 RMDN2 JMJD1C VPS26A
ENOSF1 KATNA1 TBC1D5 DDX5 WRAP53 C2CD2L DDA1 STPG1 NIPAL3 EVI5 C14orf119 ACIN1 DHCR24 MED15 SP5 MMP15 TRIM46 KRTCAP2 PNKD AAMP ZSCAN25 MCCC2 CHCHD3 ZNRF2 RUSF1
SERPINI1 PDCD10 ZYX FAM131B RPS27A CLHC1 TENT4A H4C9 TMEM102 SUN2 ART5 NPAS4 CTDSP1 NBN MEN1 RPUSD1 CHTF18 ATG10 NR6A1 WNK1 NT5DC2 CLSTN1 PCMT1 TSEN34 MBOAT7
TESC RPS16 SANBR MED11 TOLLIP PTPDC1 H4C16 ULBP2 NEURL4 ALAD EMC9 ZNF596 H1-0 PRR36 ETFDH C4orf46 BCAR3 BMS1 ZNF7 NIP7 COG8 CTR9 PDK3 GTPBP3 ANO8
TSSC4 IQSEC3 COMMD5 REEP5 RIC8B ACBD5 CSTF1 AURKA SLC27A1 ASCC2 STT3A RSPH14 SF3B5 TEC THEM6 WDFY3 MAD2L2 XKR7 SEMA6A TMEM191B ZNF792 TXNIP NUP58 NDUFAB1 MKNK2
VCF2 LOC728392 TMEM128 ASB6 FAM162A MIX23 CSPP1 ZNF549 MTRNR2L2 PKIA CTU1 LSM2 EPB41L5 ATRN ANXA6 ZNF583 ZHX1-C8orf76 ZHX1 GIPC1 STX17 PKN3 TTC6 FOXA1 PEMT DDX56
IST1 PRICKLE4 FRS3 GSTO2 CMTR2 CHMP3 TXNDC12 BTF3L4 SSX2IP NUDCD3 RBM18 MRRF CHAC1 FLOT1 HNRNPUL1 USP38 UBTD1 MMS19 UTS2R KBTBD8 CPLANE2 LYST ELL2 NUCB1 SPG7
HIP1 CNPY3 FNTA RGS9BP ANKRD27 ASAH2B POU6F1 RPL23A COPS9 PIP5KL1 ABR NECAB3 SYCE2 MICB ARHGEF7 TST MPST WRNIP1 TRIM52 KLF6 TOMM20L HTR5A FBXO31 SNRPD2 QPCTL
ZSWIM7 TTC19 PTPA CRAT CASP3 UNKL ORC4 MBD5 TSN NUTM1 NOP10 CRADD UBE2D1 ATG101 MTRNR2L8 MST1 CUL7 RAB37 DCAKD CNOT3 USP48 MTR ESD UQCC5 DVL3
PPDPF RAC2 MICA WIPF2 UNK SPATA1 GNG5 GFI1 TMEM181 LAMP1 METTL26 NAPRT WASL TRIP12 FBXO36 LAMTOR5 PNPLA6 SLC13A3 SGO2 GPSM3 CCDC107 GID4 ATPAF2 CLP1 BIRC6
TMEM64 ZNF770 RANBP3 CEBPG OPLAH CCND3 NDUFAF5 ESF1 TRAPPC4 RPS25 MTMR6 BARHL1 PDAP1 MIF4GD BUD31 RMDN3 OR1F1 AP1G1 UNC50 COA5 CEP170B NOM1 ZNF180 EXD2 NCBP2AS2
NCBP2 GZF1 UBLCP1 GLB1L2 KIFAP3 FKBP4 GLRA1 SMIM12 NCOA7 SYNRG KIAA1586 ACSL3 ZCCHC7 GCLC NRG2 TSSK6 NDUFA13 TRAF6 RAG1 MVK ZNF326 PGRMC2 SLX1B SLX1A BOLA2B
BOLA2 DENND6A THOC1 FBXW2 WDPCP MDH1 ABI1 ZNF248 RGCC RAD52 NT5DC1 YTHDF2 CELSR3 MAPK1 ZSCAN31 PIAS1 CD58 RMND5A TOP3B RARS1 ERN1 SLC2A8 SELENOH TMEM116 PTPN2
ERP29 ATP5MC2 KIF17 COMMD4 ZNF34 TIGD6 HMGXB3 CDK5RAP1 NMNAT1 LZIC DENND3 PDE7A NOLC1 MON1A TMEM191C BOLA2-SMG1P6 CYB5R4 SUGP2 ARMC6 SS18L2 SEC22C ZNF862 SDHD PPIH MAPRE1
YBX1 NUDT15 AMZ2 SCAND1 FIS1 ZNF181 RIPOR3 SMIM26 UQCC6 SEH1L PPP3R1 SEC24C D2HGDH TIPIN ZNF57 RPL5 CHGB SPOCK1 PDLIM7 RESF1 TIPARP ABCB10 KCTD18 VPS33A NME4
HDDC2 CCDC9 NDUFS3 KBTBD4 MAP2K3 TMEM43 CHCHD4 HEY2 PIP4K2C SLC4A7 CMPK1 DENND2C STK4 MRPL16 SPRYD3 RAD51 L1CAM EZH1 PRKAG1 CRIP1 L3MBTL1 ANKRD53 H2AZ2 ZGPAT SCRT1
ARFRP1 POLA1 MISO1 NEURL2 CTSA MAD1L1 GMCL1 CLPX ABCC6 MRPS34 EME2 STAU1 DDX27 OGG1 ZSCAN9 MAP3K13 ALCAM LHFPL5 ZNF286A FAM161A ABCF1 H1-2 PINX1 PCNA DISP1
TSLIG1 RBBP4 DCAF4 CPLX2 ZNF512 ERAP1 FRG1 DLL3 GPT2 DYNC2I2 DUSP5 PCMTD1 ZNF875 SLC25A21 PRKCZ MTIF3 RCOR3 SF3A1 CCDC157 KDM3A AGL PGF LARS2 MTPN LUZP6
THOP1 TBL1X PSMC3 TARBP2 GABPB2 SLTM HNRNPD G3BP1 PAK1 ZCCHC3 ALDH1A2 RIOK2 SLC16A1 ARL4A RWDD2B TANGO2 ARVCF WTAP SOD2 RPS15 TMEM184B MAPK13 FAM227B DTWD1 UBOX5
GFPT1 FASTKD5 TEX22 SLC7A6OS PRMT7 DPF1 GP1BB SUPT7L SLC4A1AP DLC1 SLC1A4 ATXN2 DYRK1A ALDH3A1 MTIF2 ZFP62 PIEZO1 CKLF-CMTM1 CKLF CHEK1 AFG1L OTUD4 MTF2 PNMT OPA1
FBXO4 DHX40 PPM1B LRIF1 ERF GCA GMPPB CREM LDHA RGPD2 RGPD1 SNRPF FICD UBE2J2 ZNF324 WASHC2C TSNARE1 SEPTIN9 RBBP6 DRG2 PTPMT1 CELF1 SLC25A40 DBF4 DIAPH1
DST BEND6 PRR13 ATP7B ALG11 SLC8B1 RRM2B GDPGP1 CIB1 SNAP25 CCS CCDC87 MRPL40 HIRA IFT70B PHOSPHO2 PDIA3 CFAP210 SIDT2 COG2 CEP68 H2BC17 H2AC17 SPAG16 NTSR2
AFG3L2 CDC37L1 NFIA NAGLU LETM1 MICU2 NOC3L TMEM121B BRD2 RUNX1 FOXP1 SPRYD7 CD99L2 LEMD3 PDE11A SCAF8 LYPLA1 APC AGRN PRMT5 RPS29 LRR1 PDS5B MAPK14 MRPS26
STRIP1 DDX23 MFHAS1 TRAPPC2L GALNS DDIT4 CLASP1 CHMP7 PSMB10 CEMIP ZMAT3 JUP STX16 POLR2M POLR1B VARS1 SCRT2 HASPIN ASXL1 GRTP1 LUC7L2 DPY30 TP53I3 HDAC4 SF3A3
NELFB EIF4A3 ZFYVE19 DNAJC17 SLC39A8 ZC3H7A DSCAML1 ANKRD36C ADAM17 AKAP9 FMC1-LUC7L2 FMC1 GTF3C3 SUMO2 PRSS12 LEO1 RANBP2 ADRA1D TMEM106B DCAF10 ALDH3A2 CENPBD1P ANAPC11 ALYREF ALDH2
UBE2D3 SNRPD3 GUCD1 TAP2 KLF11 COQ10B DDX1 TCF25 OXA1L PGAP1 HEATR5A RBM28 CCDC59 CHRNB2 ANKRD36 PTPRS MAL2 TMEM182 SNW1 SLC67A2 GDAP1L1 UBA52 PIK3R3 IL6ST PTPRN
PREPL CAMKMT DTD2 RBM45 BCAS4 MRPS14 METTL14 GPATCH1 HID1 SLC35F5 MRS2 PANK4 COX5B RPGRIP1L ISY1-RAB43 ISY1 IKZF3 FTO CCNI NAA38 CYB5D1 TEX261 GNE MFF AGPAT5
LIAT1 TINF2 ZNF296 UBE2Q1 GEMIN7 WASHC5 RNF130 NSMCE2 PACS2 BRF1 TFCP2 EPHA10 RNF40 CFAP119 SEC14L1 PPP1R3D FAM217B USP42 SST PARP16 LRWD1 DPH6 CACTIN ALKBH4 TRUB2
COQ4 CDIP1 TMEM91 HEMK2 HGH1 KCNK12 TBX18 TRPV4 TYMP MEST ERLN GPCPD1 COX16 PHF19 SHROOM1 NRL WDR36 TBCEL-TECTA TBCEL DDX47 PMS2 HDAC2 AIMP2 WNK4 UGP2
COPS7B BLOC1S6 MRPL33 SPOP SCGN ARHGEF39 GTF2H3 EIF2B1 SLC25A39 HPCA DCP1A TCERG1 CCDC92B SNX13 UBE2T TACC1 HECTD1 FANCL HECTD4 SF3A2 PLEKHJ1 MPND KANSL3 TIGD1 ETV3
EIF4E2 VGF TEFM USPL1 HMGB1 DPY19L3 RGP1 GBA2 PSMF1 TMCC1 RFC1 TIMM17A GPN1 CCDC121 WDR82 SRBD1 MRPS28 ANKAR CYP27B1 NUP54 HMGA1 CASC3 IMMT CDC42EP2 AUH
MAP4 ARL2BP SIRT5 PAQR3 DCAF11 SPRING1 RNFT2 CDC16 SVIP SMC3 RCC1 COPS6 CCNL1 ODAD1 LEPROTL1 IPO4 FAM47E-STBD1 FAM47E C10orf88 RPS7 PEX3 MRPL36 BLM B9D2 ADAT2
USP31 PGBD4 EMC7 CFAP46 NME1-NME2 NME1 TOR1AIP1 MOB4 FITM2 INTS12 GSTCD LOC100287896 LIPT2 COPS8 CHRM4 ODC1 NPPB NDUFA6 AATF FCHO2 TBX1 SLC39A3 PCGF1 TMEM242 TICAM1
KIAA1958 CBLB RNF149 PLOD2 PGBD5 NVL MED23 ICE2 RTN4 RNF207 ANKRD6 RRP1B HSF2BP PLEKHM3 SVOP GXYLT1 MRPL53 SAYSD1 CRNKL1 CFAP61 DUS2 DDX28 STAT3 SAMM50 KISS1R
H2BC13 H2AC13 NMRAL1 HMOX2 RABGGTA AADAT GGCX CWC25 PVALEF LMTK1 HIRIP3 CRKL BRD7 ZNF219 TCTN1 RAB3GAP2 PRKDC MCM4 GEMIN2 ARFGAP3 ZNF529 ZNF382 UBXN2B PTOV1 SMARCC1
PET117 KAT14 ABCA3 ZFR MRPL3 GRPEL2 SLC44A1 GTF2H2 AARS2 OGDHL GCFC2 TMEM186 PMM2 PDCD6IP NACA CCNT2 GSTP1 MIPOL1 CCDC152 MVD MTRNR2L9 DRC11L E2F6 STX18 NELFA
FUS CXXC1 TMEM248 PMVK LRRC59 POFUT3 DNAJC18 SPIN1 GCDH SCFD1 DYNC1LI1 WDR18 KLK8 NOTCH2NLC NHLRC1 CZIB NBPF1 SLC25A36 LRRC61 ETAA1 GTF2H2C FAM193B SEC23A NDUFAF6 BHLHE40
ATXN2L POLR2J3 H3C3 CCZ1B RBMXL1 KYAT3 FAM120B SPMIP4 TAB1 JAGN1 GAA RPL35A RPL31 DRC9 GTF2H2C_2 TEX51 RPN2 PHF20 MROH8 H2BC5 C5orf15 UTP11 TRA2B SRGAP1 SOD1
VAPA MRPL42 PSMC3IP NSFL1C JTB CCDC124 TPM1 DYNLT2 SSTR3 HADHB HADHA FAM133B ERMARD VWC2L USP14 STX2 SLC35F6 H2BC8 H2AC8 H1-4 ANO10 ABHD5 ZNF749 TMEM168 PRKCH
NCOA3 SRXN1 SRSF6 P4HB HDHD2 UFD1 PPARD EPM2A CDC45 TBC1D14 CCDC137 STMN3 TMX4 MAP2K1 GINS3 COMMD2 ZBTB35 IDH3B CCSER2 ZFYVE27 TUBGCP3 DHRS4 ADAM22 SIRT4 HBQ1
